Organism: Homo sapiens
Source: Orphanet rare diseases and associated genes

Associated genes (1):
- HEXA (hexosaminidase subunit alpha): disease-causing germline mutation(s)

Disease: Tay-Sachs disease, infantile form
Identifier: ORPHA:309178
Parent terms: is a Tay-Sachs disease
